Gene list: T cell immunodeficiency primary
Species: Homo sapiens
Database: Enrichr library Rare Diseases AutoRIF ARCHS4 Predictions
Set type: genes associated with a disease
Resource: https://amp.pharm.mssm.edu/geneshot/

Genes (200):
ABCA7 AC013264.1 ACAP1 ADAM8 ADCY7 ADGRE5 AKNA AOAH APBB1IP APOBR ARAP1 ARHGAP25 ARHGAP27 ARHGAP30 ARHGAP4 ARHGAP45 ARHGAP9 ARHGEF1 ARHGEF18 ARRB2 ATP2A3 BTN3A1 BTN3A3 CARD11 CARMIL2
CCDC88B CCDC88C CD37 CD3E CD48 CD5 CD53 CD6 CD7 CDC42SE1 CORO1A CORO7 COTL1 CSF2RB CSK CTD-2207O23.3 CTSS CYBC1 CYTH1 CYTH4 CYTIP DEF6 DENND1C DENND2D DENND4B
DGKA DOCK10 DOCK2 DOK2 DPEP2 EFHD2 EHBP1L1 ELF4 EML3 ETS1 EVI2B EVL FAM78A FGD3 FGR FMNL1 FYB1 GAK GBP2 GIMAP1 GIMAP1-GIMAP5 GIMAP4 GIMAP5 GIMAP6 GIMAP8
GMIP GNAI2 GPSM3 GRK2 GRK6 GVINP1 HCK HCLS1 HLA-A HLA-B HLA-C HLA-E ICAM3 IKZF1 IL10RA IL16 IL17RA IL4R IL7R INPP5D IRF1 ITGAL ITGAX ITK JAK3
JAML KDM2A KLF13 LAPTM5 LCP1 LCP2 LIMD2 LRCH4 LSP1 MAN2B1 MAP3K3 MAP4K1 MGAT1 MLLT6 MOB3A MPEG1 MYO1F MYO1G MYO9B NADK NBEAL2 NCF2 NCKAP1L NLRC3 NLRC5
NLRP1 P2RY8 PACS1 PARVG PCED1B PIK3CD PIK3IP1 PIK3R5 PLCB2 PPM1M PPP1R18 PREX1 PRKCD PRKCH PSD4 PSTPIP1 PTK2B PTPN6 PTPRC RAC2 RAPGEF1 RASA3 RASAL3 RASGRP2 RASSF5
RBL2 RGS14 RIN3 RIPOR2 RNF166 RNF213 RPS6KA1 RUNX3 SAMHD1 SASH3 SBNO2 SELPLG SEPTIN1 SH3BP1 SIPA1 SLFN5 SMAP2 SSH2 STAT5B STAT6 STK10 STK4 STXBP2 SUN2 TAGAP
TAP1 TBC1D10C TCF7 TCIRG1 TEP1 TGFB1 THEMIS2 TLN1 TMC6 TMC8 TNFRSF14 TNFRSF1B TRAF3IP3 TRANK1 TRAPPC10 TRIM22 TXNIP TYK2 VASP VAV1 VSIR WAS WIPF1 XPO6 ZAP70
